Organism: Macaca mulatta
Source: Gene Ontology annotations
Aspect: molecular function
Evidence codes: IEA electronic annotation

Genes annotated directly (3):
- SUV39H2 (SUV39H2 histone lysine methyltransferase): enables, IEA
- PRDM2 (PR/SET domain 2): enables, IEA
- SUV39H1 (SUV39H1 histone lysine methyltransferase): enables, IEA

GO term: histone H3K9 trimethyltransferase activity
Catalysis of the reaction: L-lysyl9-[histone H3] + 3 S-adenosyl-L-methionine = 3 H+ + N6,N6,N6-trimethyl-L-lysyl9-[histone H3] + 3 S-adenosyl-L-homocysteine. This reaction is the successive addition of three methyl groups to the unmethylated lysine residue at position 9 of histone H3, producing histone H3K9me3.
Identifier: GO:0140949
Synonyms: histone H3K9 mono/di/trimethylase activity; histone H3K9 trimethylase activity; histone lysine N-trimethyltransferase activity (H3-K9 specific)
Parent terms: is a histone H3K9 methyltransferase activity
